Organism: Mus musculus
Source: Gene Ontology annotations
Aspect: biological process
Further genes annotated only to more specific terms: 323
Evidence codes: IMP mutant phenotype

Genes annotated directly (4):
- Gusb (glucuronidase, beta): acts upstream of or within, IMP PMID:32102934
- Sco2 (SCO2 cytochrome c oxidase assembly protein): acts upstream of or within, IMP PMID:19837698
- Trim72 (tripartite motif-containing 72): involved in, IMP PMID:19043407
- Col6a1 (collagen, type VI, alpha 1): acts upstream of or within, IMP PMID:24852368

GO term: muscle system process
An organ system process carried out at the level of a muscle. Muscle tissue is composed of contractile cells or fibers.
Identifier: GO:0003012
Parent terms: is a system process
Child terms with annotated genes: muscle contraction (258); muscle hypertrophy (52); muscle adaptation (41); relaxation of muscle (21)
